replication fork arrest involved in DNA replication termination
Escherichia coli K-12, Gene Ontology annotations

A replication fork arrest process that contributes to the termination of DNA replication.

Identifier: GO:0071807
Parent terms: is a replication fork arrest; part of DNA replication termination
Aspect: biological process
Evidence codes: IDA direct assay

Genes annotated directly (1):
- tus (DNA replication terminus site-binding protein): acts upstream of or within, IDA PMID:2684415
